# positive regulation of Notch signaling pathway

Organism: Bos taurus
Source: Gene Ontology annotations
Aspect: biological process
Evidence codes: IBA biological aspect of ancestor; IEA electronic annotation; ISS sequence or structural similarity

Any process that activates or increases the frequency, rate or extent of the Notch signaling pathway.

Genes annotated directly (3):
- AAK1 (AP2 associated kinase 1): involved in, ISS; IEA
- ITGB1BP1 (integrin subunit beta 1 binding protein 1): involved in, ISS
- STAT3 (signal transducer and activator of transcription 3): involved in, ISS

Genes annotated directly: involved in, IEA (12):
GATA5, HES1, IL6ST, JAG1, MESP1, RHBDF2, ROBO2, SRC, TP63, TSPAN14, WNT1, YAP1

Genes annotated directly: involved in, IBA (5):
ENHO, POGLUT1, BMP2K, MRPL4, TM2D2

Identifier: GO:0045747
Synonyms: positive regulation of N signaling pathway; positive regulation of N signalling pathway; positive regulation of Notch signalling pathway; up regulation of Notch signaling pathway; up-regulation of Notch signaling pathway; upregulation of Notch signaling pathway
Parent terms: is a regulation of Notch signaling pathway; is a positive regulation of signal transduction
Regulates: positively regulates Notch signaling pathway
